Phenotype: abnormal protein-protein interaction
Species: Schizosaccharomyces pombe
Database: PomBase single-locus phenotype annotations
Description: A molecular function phenotype in which the binding of one protein to another is abnormal. The relevant proteins may include the one encoded by the mutated gene, or may both be encoded by different genes.
Identifier: FYPO:0000704
Synonyms: abnormal protein binding
Parent terms: is a protein-protein interaction phenotype; is a abnormal molecular function
Child terms with annotated genes: abolished protein-protein interaction (289); increased protein-protein interaction (51); decreased protein-protein interaction (231); abnormal protein complex binding (13); altered protein binding specificity (3); decreased duration of protein-protein interaction (2); abnormal histone binding (15); increased duration of protein-protein interaction (4)
Further genes annotated only to more specific terms: 410

Genes whose perturbation gives this phenotype (5):
- mrh5 (RNA helicase): mrh5-D261A (amino_acid_mutation, Not assayed or wild type, Other) PMID:38499152
- mtf2 (translation protein): mtf2delta (deletion, Co-immunoprecipitation experiment) PMID:38499152
- sdj1 (glyoxylase III Sdj1): sdj1-L169P (amino_acid_mutation, Not assayed or wild type, Co-immunoprecipitation experiment) PMID:26152728
- sls1 (translation factor Sls1): sls1delta (deletion, Co-immunoprecipitation experiment) PMID:38499152
- spd2 (ribonucleotide reductase (RNR) inhibitor family): spd2delta (deletion, Other) PMID:24652833
